# atrioventricular septal defect 5

Organism: Homo sapiens
Source: GenCC gene-disease validity submissions

Genes (1):
- GATA6 (GATA binding protein 6): limited (autosomal dominant, Labcorp Genetics (formerly Invitae)) PMID:2058174 PMID:10077612; definitive (autosomal dominant, G2P) PMID:20581743

Identifier: MONDO:0013769
